Other specified congenital malformations of respiratory system
Homo sapiens, DisGeNET, all sources

UMLS: C0478019
Class: Congenital Abnormality

Score 0.1 to 0.3 (13):
- DNAH5 (dynein axonemal heavy chain 5)
- DRC4 (dynein regulatory complex subunit 4)
- DNAH11 (dynein axonemal heavy chain 11)
- DNAAF11 (dynein axonemal assembly factor 11)
- DNAI1 (dynein axonemal intermediate chain 1)
- ZMYND10 (zinc finger MYND-type containing 10)
- ODAD2 (outer dynein arm docking complex subunit 2)
- DNAAF2 (dynein axonemal assembly factor 2)
- DRC1 (dynein regulatory complex subunit 1)
- ODAD3 (outer dynein arm docking complex subunit 3)
- DNAAF4 (dynein axonemal assembly factor 4)
- CCDC39 (coiled-coil domain 39 molecular ruler complex subunit)
- DNAAF3 (dynein axonemal assembly factor 3)
